autosomal recessive limb-girdle muscular dystrophy type 2A
Homo sapiens, Rat Genome Database disease ontology annotations

An autosomal recessive limb-girdle muscular dystrophy that has material basis in homozygous or compound heterozygous mutation in the gene encoding the proteolytic enzyme calpain-3 (CAPN3) on chromosome 15q15.

Identifier: DOID:0110275
Synonyms: autosomal recessive limb-girdle muscular dystrophy, 1; calpainopathy; Leyden-Moebius muscular dystrophy; LGMD2; LGMD2A; LGMDR1
Parent terms: is a autosomal recessive limb-girdle muscular dystrophy
Evidence codes: EXP inferred from experiment; IAGP association of genotype and phenotype; ISO sequence orthology; ISS sequence or structural similarity

Genes annotated directly (7):
- CAPN3 (calpain 3): EXP from CTD; IAGP from ClinVar; IAGP from OMIM; 56 more
- CLASP1 (cytoplasmic linker associated protein 1): IAGP from ClinVar PMID:25326637
- FOXRED1 (FAD dependent oxidoreductase domain containing 1): IAGP from ClinVar PMID:25326637
- NOTCH1 (notch receptor 1): IAGP from ClinVar PMID:25500235
- PALLD (palladin, cytoskeletal associated protein): IAGP from ClinVar PMID:25326637
- RNU4ATAC (RNA, U4atac small nuclear): IAGP from ClinVar PMID:25326637
- SLC9A6 (solute carrier family 9 member A6): IAGP from ClinVar PMID:25741868
